Disease: Varicella Zoster Virus Infection
Species: Homo sapiens
Database: DisGeNET, all sources
UMLS: C0586989
Class: Disease or Syndrome

Score below 0.1, mostly text-mined (10):
- MS4A1 (membrane spanning 4-domains A1)
- HLA-DQB1 (major histocompatibility complex, class II, DQ beta 1)
- HLA-DRB1 (major histocompatibility complex, class II, DR beta 1)
- IDE (insulin degrading enzyme)
- IFNG (interferon gamma)
- IL6 (interleukin 6)
- CXCL8 (C-X-C motif chemokine ligand 8)
- SOCS3 (suppressor of cytokine signaling 3)
- FAM3B (FAM3 metabolism regulating signaling molecule B)
- KRT20 (keratin 20)
